Pharyngeal arches, Brain
Danio rerio, singleCellBase

Papers: Emergence of Neuronal Diversity during Vertebrate Brain Development
Tissue: Brain

Markers, PMID 33068532 (3):
- barx1 (BARX homeobox 1)
- prrx1b (paired related homeobox 1b)
- pmp22a (peripheral myelin protein 22a)
